# Elevated expression in Monocyte progenitors (cell type)

Organism: Homo sapiens
Source: Human Protein Atlas

Genes (537):
- DTL: (cell type enhanced, 102.1 nCPM)
- HCK: (cell type enhanced, 186.6 nCPM)
- DIAPH3: (cell type enhanced, 230.4 nCPM)
- USP1: (cell type enhanced, 178.4 nCPM)
- DMXL2: (cell type enhanced, 331.4 nCPM)
- DOCK11: (cell type enhanced, 308.2 nCPM)
- SLC22A16: (cell type enhanced, 32.2 nCPM)
- SOWAHD: (cell type enhanced, 6.8 nCPM)
- NETO2: (cell type enhanced, 96.9 nCPM)
- CASP1: (cell type enhanced, 67.1 nCPM)
- TACC3: (cell type enhanced, 201.6 nCPM)
- CCNA2: (cell type enhanced, 143.7 nCPM)
- HHEX: (cell type enhanced, 61.1 nCPM)
- LGALS1: (cell type enhanced, 1860.1 nCPM)
- ZNF367: (cell type enhanced, 73.8 nCPM)
- IKZF1 (IKAROS family zinc finger 1): (cell type enhanced, 380.4 nCPM)
- ELANE: (group enriched, 552.5 nCPM)
- CHEK2: (cell type enhanced, 42.4 nCPM)
- ENSG00000289694: (cell type enhanced, 11.0 nCPM)
- MLKL: (cell type enhanced, 54.3 nCPM)
- SGO2 (shugoshin 2): (cell type enhanced, 153.6 nCPM)
- MCM4: (cell type enhanced, 123.6 nCPM)
- NCAPH (non-SMC condensin I complex subunit H): (cell type enhanced, 89.9 nCPM)
- H2AC15: (cell type enhanced, 33.9 nCPM)
- ARHGEF18 (Rho/Rac guanine nucleotide exchange factor 18): (cell type enhanced, 492.4 nCPM)
- STK17B: (cell type enhanced, 581.2 nCPM)
- TASL: (cell type enhanced, 149.0 nCPM)
- CIP2A: (cell type enhanced, 119.1 nCPM)
- PTAFR: (cell type enhanced, 64.9 nCPM)
- PRC1: (cell type enhanced, 55.3 nCPM)
- PIK3CD: (cell type enhanced, 191.4 nCPM)
- ATAD2: (cell type enhanced, 345.9 nCPM)
- MS4A4A: (cell type enhanced, 163.5 nCPM)
- H3C13: (cell type enhanced, 3.5 nCPM)
- C1orf162: (cell type enhanced, 210.1 nCPM)
- ADAMTS2: (cell type enhanced, 205.3 nCPM)
- NLRP3 (NLR family pyrin domain containing 3): (cell type enhanced, 23.8 nCPM)
- MKI67: (cell type enhanced, 752.7 nCPM)
- MAD2L1: (cell type enhanced, 75.2 nCPM)
- PTK2B: (cell type enhanced, 405.5 nCPM)
- PLPPR3: (cell type enhanced, 24.3 nCPM)
- LYZ: (cell type enhanced, 20027.1 nCPM)
- APBB1IP: (cell type enhanced, 346.9 nCPM)
- RUMY2: (cell type enhanced, 9.1 nCPM)
- ANKLE1: (cell type enhanced, 6.0 nCPM)
- KIF14: (cell type enhanced, 181.7 nCPM)
- MAPK14 (mitogen-activated protein kinase 14): (group enriched, 731.2 nCPM)
- KCNE1 (potassium voltage-gated channel subfamily E regulatory subunit 1): (cell type enhanced, 191.5 nCPM)
- CDK1: (cell type enhanced, 159.0 nCPM)
- H2AC12: (cell type enhanced, 81.1 nCPM)
- PLK1: (cell type enhanced, 108.1 nCPM)
- CLEC11A: (cell type enhanced, 172.3 nCPM)
- MACROH2A1: (cell type enhanced, 645.8 nCPM)
- H3C11: (group enriched, 18.6 nCPM)
- TOP2A: (cell type enhanced, 686.4 nCPM)
- ALYREF: (cell type enhanced, 93.5 nCPM)
- PRSS57: (cell type enhanced, 37.3 nCPM)
- APOLD1: (cell type enhanced, 171.7 nCPM)
- KIF20B: (cell type enhanced, 233.5 nCPM)
- CHEK1: (cell type enhanced, 74.3 nCPM)
- LYST: (cell type enhanced, 1213.5 nCPM)
- CNTRL: (cell type enhanced, 413.7 nCPM)
- CEACAM4 (CEA cell adhesion molecule 4): (cell type enhanced, 5.7 nCPM)
- H2AC14: (cell type enhanced, 193.4 nCPM)
- TMEM170B: (cell type enhanced, 176.1 nCPM)
- NCAPG2 (non-SMC condensin II complex subunit G2): (cell type enhanced, 197.4 nCPM)
- TFEC: (cell type enhanced, 204.7 nCPM)
- HLX: (cell type enhanced, 18.7 nCPM)
- IQGAP3: (cell type enhanced, 39.2 nCPM)
- TMEM121B (transmembrane protein 121B): (cell type enhanced, 4.8 nCPM)
- CEP128: (cell type enhanced, 314.1 nCPM)
- CDC20: (cell type enhanced, 79.5 nCPM)
- H2BC15: (cell type enhanced, 88.1 nCPM)
- NCKAP1L: (cell type enhanced, 162.5 nCPM)
- PRTN3: (group enriched, 320.2 nCPM)
- VRK1: (cell type enhanced, 177.4 nCPM)
- PARPBP: (cell type enhanced, 100.7 nCPM)
- H3C8: (group enriched, 71.7 nCPM)
- MPO: (group enriched, 2629.0 nCPM)
- CD180: (cell type enhanced, 33.2 nCPM)
- SPDL1: (cell type enhanced, 69.0 nCPM)
- HGF (hepatocyte growth factor): (cell type enhanced, 114.2 nCPM)
- S100A4: (cell type enhanced, 2526.5 nCPM)
- PPT1: (cell type enhanced, 173.1 nCPM)
- CD84: (cell type enhanced, 74.3 nCPM)
- GLIPR1: (cell type enhanced, 210.4 nCPM)
- MMP17: (cell type enhanced, 17.7 nCPM)
- RHNO1 (RAD9-HUS1-RAD1 interacting nuclear orphan 1): (cell type enhanced, 1.8 nCPM)
- H2AC11: (cell type enhanced, 99.7 nCPM)
- CXCR4: (cell type enhanced, 374.5 nCPM)
- TTF2 (transcription termination factor 2): (cell type enhanced, 90.4 nCPM)
- SIGLEC14: (cell type enhanced, 1.0 nCPM)
- RELT: (cell type enhanced, 45.5 nCPM)
- C19orf38: (cell type enhanced, 45.1 nCPM)
- S100Z: (cell type enhanced, 62.4 nCPM)
- JDP2: (cell type enhanced, 241.2 nCPM)
- GAS2L3: (cell type enhanced, 66.2 nCPM)
- FBXO43: (cell type enhanced, 12.2 nCPM)
- TICRR: (cell type enhanced, 34.5 nCPM)
- EVI2B: (cell type enhanced, 209.5 nCPM)
- H2BC7: (cell type enhanced, 61.3 nCPM)
- RAB44 (RAB44, member RAS oncogene family): (cell type enhanced, 54.0 nCPM)
- H2AC4: (cell type enhanced, 24.5 nCPM)
- CD48: (cell type enhanced, 76.8 nCPM)
- KCTD12: (cell type enhanced, 265.9 nCPM)
- HMGN2: (cell type enhanced, 309.6 nCPM)
- E2F1: (cell type enhanced, 20.7 nCPM)
- TIMELESS: (cell type enhanced, 44.0 nCPM)
- MS4A6A: (cell type enhanced, 556.2 nCPM)
- RUFY4: (cell type enhanced, 7.3 nCPM)
- ARHGAP30: (cell type enhanced, 127.0 nCPM)
- FAM78A: (cell type enhanced, 36.2 nCPM)
- FGR: (cell type enhanced, 215.0 nCPM)
- TROAP: (cell type enhanced, 44.7 nCPM)
- GMIP: (cell type enhanced, 34.9 nCPM)
- FOLR3: (cell type enhanced, 46.1 nCPM)
- ANP32B: (cell type enhanced, 700.0 nCPM)
- CENPA: (cell type enhanced, 68.5 nCPM)
- TMEM39A: (cell type enhanced, 140.0 nCPM)
- ARHGAP19: (cell type enhanced, 2.8 nCPM)
- CELA1: (cell type enhanced, 2.2 nCPM)
- RASSF2: (cell type enhanced, 197.2 nCPM)
- IRF8: (cell type enhanced, 158.1 nCPM)
- GIMAP7: (cell type enhanced, 41.9 nCPM)
- CD33: (cell type enhanced, 54.4 nCPM)
- RECQL4: (cell type enhanced, 13.9 nCPM)
- PIWIL4: (cell type enhanced, 66.9 nCPM)
- MYB: (cell type enhanced, 100.0 nCPM)
- TNFSF13B: (cell type enhanced, 201.8 nCPM)
- CEP55: (cell type enhanced, 149.7 nCPM)
- DOCK10: (cell type enhanced, 502.3 nCPM)
- ENSG00000282988: (cell type enhanced, 79.0 nCPM)
- LMNB1: (cell type enhanced, 317.4 nCPM)
- PIF1: (cell type enhanced, 21.0 nCPM)
- FBXO5: (cell type enhanced, 90.0 nCPM)
- TMEM71: (cell type enhanced, 100.7 nCPM)
- NOCT: (cell type enhanced, 165.2 nCPM)
- CDC25C: (cell type enhanced, 58.8 nCPM)
- CCNF: (cell type enhanced, 66.8 nCPM)
- CDKN2C: (cell type enhanced, 57.6 nCPM)
- CENPE (centromere protein E): (cell type enhanced, 280.9 nCPM)
- CDT1: (cell type enhanced, 38.7 nCPM)
- RAD51: (cell type enhanced, 37.0 nCPM)
- RNF166: (cell type enhanced, 48.5 nCPM)
- NRM: (cell type enhanced, 1.7 nCPM)
- STK26: (cell type enhanced, 101.8 nCPM)
- ASPM: (cell type enhanced, 382.4 nCPM)
- EREG: (cell type enhanced, 3242.6 nCPM)
- KNL1: (cell type enhanced, 210.6 nCPM)
- CLEC12A (C-type lectin domain family 12 member A): (cell type enhanced, 160.0 nCPM)
- ERLIN1 (ER lipid raft associated 1): (cell type enhanced, 142.2 nCPM)
- CENPP: (cell type enhanced, 527.2 nCPM)
- CDCA3: (cell type enhanced, 39.5 nCPM)
- CLEC6A: (cell type enhanced, 3.4 nCPM)
- WDFY4: (cell type enhanced, 90.6 nCPM)
- GASK1B (golgi associated kinase 1B): (cell type enhanced, 135.7 nCPM)
- RGS19: (cell type enhanced, 80.8 nCPM)
- SIGLEC9: (cell type enhanced, 39.1 nCPM)
- KIF20A: (cell type enhanced, 39.1 nCPM)
- BRCA2: (cell type enhanced, 186.9 nCPM)
- H4C3: (cell type enhanced, 2139.6 nCPM)
- TRAIP (TRAF interacting protein): (cell type enhanced, 13.5 nCPM)
- CD302: (cell type enhanced, 187.0 nCPM)
- DLGAP5: (cell type enhanced, 161.5 nCPM)
- ORC1 (origin recognition complex subunit 1): (cell type enhanced, 37.6 nCPM)
- LCP1: (cell type enhanced, 1308.9 nCPM)
- LRMDA: (cell type enhanced, 1809.3 nCPM)
- IGSF6: (cell type enhanced, 54.1 nCPM)
- PARVG: (cell type enhanced, 142.8 nCPM)
- SPC24: (cell type enhanced, 39.7 nCPM)
- COTL1: (cell type enhanced, 523.9 nCPM)
- SAP30: (cell type enhanced, 126.2 nCPM)
- TARP: (cell type enhanced, 14.6 nCPM)
- ENSG00000286235: (cell type enhanced, 3.5 nCPM)
- HCST (hematopoietic cell signal transducer): (cell type enhanced, 176.5 nCPM)
- DNMT1: (cell type enhanced, 256.8 nCPM)
- H2BC14: (cell type enhanced, 14.8 nCPM)
- CEP152: (cell type enhanced, 116.1 nCPM)
- VCAN: (cell type enhanced, 1285.0 nCPM)
- BRI3BP: (cell type enhanced, 129.1 nCPM)
- NUF2: (cell type enhanced, 89.6 nCPM)
- CDCA7: (cell type enhanced, 57.6 nCPM)
- ARHGEF6 (Rac/Cdc42 guanine nucleotide exchange factor 6): (cell type enhanced, 115.7 nCPM)
- GMFG: (cell type enhanced, 296.6 nCPM)
- H4C8: (cell type enhanced, 58.4 nCPM)
- SH2B3: (cell type enhanced, 123.2 nCPM)
- MMS22L: (cell type enhanced, 118.2 nCPM)
- ATP8B3: (cell type enhanced, 18.7 nCPM)
- H2AZ2: (cell type enhanced, 514.2 nCPM)
- NDC80: (cell type enhanced, 101.4 nCPM)
- WDHD1 (WD repeat and HMG-box DNA binding protein 1): (cell type enhanced, 79.5 nCPM)
- KIF4A: (cell type enhanced, 107.6 nCPM)
- XRCC2: (cell type enhanced, 23.7 nCPM)
- CCNE2: (cell type enhanced, 43.5 nCPM)
- SIRPB2: (cell type enhanced, 97.7 nCPM)
- CSGALNACT2: (cell type enhanced, 425.0 nCPM)
- BIRC5: (cell type enhanced, 135.3 nCPM)
- ADCY7: (cell type enhanced, 87.8 nCPM)
- AURKA: (cell type enhanced, 90.0 nCPM)
- PIK3AP1 (phosphoinositide-3-kinase adaptor protein 1): (cell type enhanced, 154.6 nCPM)
- SMC4 (structural maintenance of chromosomes 4): (cell type enhanced, 495.2 nCPM)
- IRAK3: (cell type enhanced, 1316.6 nCPM)
- KIFC1: (cell type enhanced, 23.4 nCPM)
- CCDC18: (cell type enhanced, 164.7 nCPM)
- MBNL1: (cell type enhanced, 3082.1 nCPM)
- CENPM: (cell type enhanced, 60.9 nCPM)
- FRAT1: (cell type enhanced, 27.3 nCPM)
- CD93 (CD93 molecule): (cell type enhanced, 44.1 nCPM)
- ALOX15B: (cell type enhanced, 50.9 nCPM)
- SERPINB2: (cell type enhanced, 51.3 nCPM)
- RAD51AP1 (RAD51 associated protein 1): (cell type enhanced, 65.3 nCPM)
- KIF23: (cell type enhanced, 74.3 nCPM)
- AGTPBP1 (ATP/GTP binding carboxypeptidase 1): (cell type enhanced, 524.3 nCPM)
- PIMREG: (cell type enhanced, 21.6 nCPM)
- CORO1A: (cell type enhanced, 212.8 nCPM)
- P2RY8: (cell type enhanced, 213.1 nCPM)
- RACGAP1: (cell type enhanced, 105.7 nCPM)
- APAF1: (cell type enhanced, 161.0 nCPM)
- H2BC17: (cell type enhanced, 20.6 nCPM)
- EVI2A: (cell type enhanced, 17.0 nCPM)
- CDC25A: (cell type enhanced, 16.0 nCPM)
- IRF5: (cell type enhanced, 39.9 nCPM)
- SASH3: (cell type enhanced, 45.3 nCPM)
- RP2: (cell type enhanced, 164.7 nCPM)
- THEMIS2: (cell type enhanced, 62.3 nCPM)
- NUP210: (cell type enhanced, 149.5 nCPM)
- GLIPR2: (cell type enhanced, 169.4 nCPM)
- NUDT1: (cell type enhanced, 123.0 nCPM)
- AURKB: (cell type enhanced, 80.5 nCPM)
- EMP3: (cell type enhanced, 368.2 nCPM)
- PSTPIP1 (proline-serine-threonine phosphatase interacting protein 1): (cell type enhanced, 70.1 nCPM)
- MCM10: (cell type enhanced, 47.7 nCPM)
- CENPK: (cell type enhanced, 135.6 nCPM)
- DSCC1: (cell type enhanced, 21.7 nCPM)
- PECAM1: (cell type enhanced, 216.7 nCPM)
- CDCA2: (cell type enhanced, 73.7 nCPM)
- H1-2: (cell type enhanced, 486.6 nCPM)
- LY86: (cell type enhanced, 115.5 nCPM)
- ACTR2: (cell type enhanced, 1096.6 nCPM)
- CHST11: (cell type enhanced, 820.0 nCPM)
- MYBL2: (cell type enhanced, 65.8 nCPM)
- PRR11: (cell type enhanced, 44.0 nCPM)
- TRGC1: (cell type enhanced, 4.6 nCPM)
- EAF2: (cell type enhanced, 131.0 nCPM)
- SPI1: (cell type enhanced, 229.0 nCPM)
- TCF19 (transcription factor 19): (cell type enhanced, 2.1 nCPM)
- MFSD1: (cell type enhanced, 247.7 nCPM)
- LBR: (group enriched, 357.3 nCPM)
- HJURP: (cell type enhanced, 65.5 nCPM)
- MSN: (cell type enhanced, 438.5 nCPM)
- ARHGDIB (Rho GDP dissociation inhibitor beta): (cell type enhanced, 708.7 nCPM)
- GAPT: (cell type enhanced, 97.5 nCPM)
- WDR76 (WD repeat domain 76): (cell type enhanced, 70.1 nCPM)
- GNAI2: (cell type enhanced, 498.2 nCPM)
- SPECC1: (cell type enhanced, 170.9 nCPM)
- PKMYT1: (cell type enhanced, 26.5 nCPM)
- ARHGAP4: (cell type enhanced, 28.6 nCPM)
- ARL11: (cell type enhanced, 26.0 nCPM)
- FLI1: (cell type enhanced, 404.2 nCPM)
- PTGER2: (cell type enhanced, 30.4 nCPM)
- AZU1 (azurocidin 1): (group enriched, 423.6 nCPM)
- H3C3: (cell type enhanced, 36.4 nCPM)
- RIPK2: (cell type enhanced, 252.1 nCPM)
- KNTC1 (kinetochore associated 1): (cell type enhanced, 102.4 nCPM)
- ADGRE5: (cell type enhanced, 794.4 nCPM)
- FZD2: (cell type enhanced, 13.1 nCPM)
- CENPF: (cell type enhanced, 507.8 nCPM)
- POLQ: (cell type enhanced, 216.6 nCPM)
- IL6R: (cell type enhanced, 204.2 nCPM)
- CIT: (cell type enhanced, 203.0 nCPM)
- BST1: (cell type enhanced, 55.7 nCPM)
- EZH2: (cell type enhanced, 269.0 nCPM)
- H1-4: (cell type enhanced, 251.1 nCPM)
- CD38: (cell type enhanced, 135.3 nCPM)
- E2F3: (cell type enhanced, 244.2 nCPM)
- SLC36A4: (cell type enhanced, 256.0 nCPM)
- RFX8: (cell type enhanced, 34.4 nCPM)
- H4C9: (cell type enhanced, 22.5 nCPM)
- SLFN11: (cell type enhanced, 80.2 nCPM)
- H2AC8: (cell type enhanced, 43.2 nCPM)
- SIGLEC10: (cell type enhanced, 18.6 nCPM)
- ELOVL3: (cell type enhanced, 4.9 nCPM)
- RUMY4: (cell type enhanced, 8.7 nCPM)
- DNA2: (cell type enhanced, 63.6 nCPM)
- H2BC13: (cell type enhanced, 21.1 nCPM)
- GRK2: (cell type enhanced, 169.5 nCPM)
- CCDC69: (cell type enhanced, 118.0 nCPM)
- FLT3 (fms related receptor tyrosine kinase 3): (cell type enhanced, 515.2 nCPM)
- LRRC25: (cell type enhanced, 35.5 nCPM)
- S1PR4: (cell type enhanced, 33.6 nCPM)
- CD1D: (cell type enhanced, 50.8 nCPM)
- APOBEC3B: (cell type enhanced, 4.7 nCPM)
- COL24A1: (cell type enhanced, 97.3 nCPM)
- UHRF1: (cell type enhanced, 77.1 nCPM)
- H2BC12: (cell type enhanced, 25.5 nCPM)
- H3C2: (cell type enhanced, 290.2 nCPM)
- H3C7: (group enriched, 55.0 nCPM)
- KLF2: (cell type enhanced, 384.4 nCPM)
- NFE2: (cell type enhanced, 84.2 nCPM)
- SMC2: (cell type enhanced, 185.1 nCPM)
- RNASE6 (ribonuclease A family member 6): (cell type enhanced, 125.7 nCPM)
- ADA2: (cell type enhanced, 124.0 nCPM)
- FEN1 (flap structure-specific endonuclease 1): (cell type enhanced, 1.1 nCPM)
- SPNS3: (cell type enhanced, 82.0 nCPM)
- FOXN2: (cell type enhanced, 299.8 nCPM)
- LST1: (cell type enhanced, 134.4 nCPM)
- BLM: (cell type enhanced, 130.4 nCPM)
- H2AC21: (cell type enhanced, 33.5 nCPM)
- SYNE3: (cell type enhanced, 84.4 nCPM)
- P2RY2: (cell type enhanced, 21.7 nCPM)
- BUB1B: (cell type enhanced, 80.1 nCPM)
- ARRB2: (cell type enhanced, 134.9 nCPM)
- P2RX1: (cell type enhanced, 91.3 nCPM)
- RRP12: (cell type enhanced, 319.4 nCPM)
- ENSG00000289724: (cell type enhanced, 1.9 nCPM)
- TRIM14 (tripartite motif containing 14): (cell type enhanced, 108.0 nCPM)
- NEIL3: (cell type enhanced, 67.9 nCPM)
- ZGRF1: (cell type enhanced, 58.3 nCPM)
- DEK: (cell type enhanced, 816.0 nCPM)
- NKG7: (cell type enhanced, 233.4 nCPM)
- S100A12: (cell type enhanced, 542.6 nCPM)
- SMC1A: (cell type enhanced, 275.3 nCPM)
- NDC1: (cell type enhanced, 83.7 nCPM)
- ITGB2: (cell type enhanced, 358.2 nCPM)
- PTPN7: (cell type enhanced, 43.1 nCPM)
- FKBP5 (FKBP prolyl isomerase 5): (cell type enhanced, 2488.9 nCPM)
- RNASE3: (group enriched, 98.5 nCPM)
- HMMR: (cell type enhanced, 155.5 nCPM)
- KIF18B: (cell type enhanced, 73.8 nCPM)
- GINS1: (cell type enhanced, 47.6 nCPM)
- WDR62: (cell type enhanced, 35.1 nCPM)
- ZEB2: (cell type enhanced, 1739.7 nCPM)
- RFLNB: (cell type enhanced, 3.9 nCPM)
- AOAH: (cell type enhanced, 261.5 nCPM)
- PRG3: (cell type enriched, 13.4 nCPM)
- H2AC16: (cell type enhanced, 139.6 nCPM)
- HRH2: (cell type enhanced, 130.0 nCPM)
- ENSG00000260861: (cell type enhanced, 1.4 nCPM)
- SIGLEC12 (sialic acid binding Ig like lectin 12): (cell type enhanced, 3.2 nCPM)
- H2AC17: (group enriched, 170.4 nCPM)
- NUSAP1: (cell type enhanced, 12.1 nCPM)
- CD300C: (cell type enhanced, 11.3 nCPM)
- CENPL: (cell type enhanced, 33.5 nCPM)
- NCAPD3: (cell type enhanced, 100.2 nCPM)
- CCDC150: (cell type enhanced, 29.8 nCPM)
- RNASE2: (group enriched, 1013.4 nCPM)
- LIN54: (cell type enhanced, 132.4 nCPM)
- TMPO: (cell type enhanced, 510.5 nCPM)
- MNDA: (cell type enhanced, 1201.1 nCPM)
- FES: (cell type enhanced, 80.4 nCPM)
- CDC6: (cell type enhanced, 25.4 nCPM)
- DCK: (cell type enhanced, 94.4 nCPM)
- BORA: (cell type enhanced, 29.4 nCPM)
- CEBPA: (cell type enhanced, 69.5 nCPM)
- H4C1: (cell type enhanced, 17.2 nCPM)
- EMB: (cell type enhanced, 393.0 nCPM)
- GPR141: (cell type enhanced, 4.2 nCPM)
- ERCC6L: (cell type enhanced, 14.8 nCPM)
- WAS: (cell type enhanced, 130.9 nCPM)
- H4C2 (H4 clustered histone 2): (cell type enhanced, 11.8 nCPM)
- CHAF1A: (cell type enhanced, 67.8 nCPM)
- H4C4: (cell type enhanced, 32.6 nCPM)
- CCR2: (group enriched, 87.5 nCPM)
- FAM111A: (cell type enhanced, 236.3 nCPM)
- FOXM1: (cell type enhanced, 62.4 nCPM)
- MCM2: (cell type enhanced, 44.2 nCPM)
- PIK3CG: (cell type enhanced, 82.7 nCPM)
- SH2D3C: (cell type enhanced, 61.1 nCPM)
- AGTRAP: (cell type enhanced, 148.1 nCPM)
- KIAA0930: (cell type enhanced, 151.5 nCPM)
- RXFP2: (cell type enhanced, 1.8 nCPM)
- ATAD5: (cell type enhanced, 155.8 nCPM)
- RAC2 (Rac family small GTPase 2): (cell type enhanced, 223.3 nCPM)
- PYCARD: (cell type enhanced, 272.5 nCPM)
- ARHGAP11A: (cell type enhanced, 4.7 nCPM)
- PLK4: (cell type enhanced, 47.4 nCPM)
- CES1 (carboxylesterase 1): (cell type enhanced, 15.8 nCPM)
- MTARC1: (cell type enhanced, 5.9 nCPM)
- CKAP2: (cell type enhanced, 141.1 nCPM)
- TRGC2: (cell type enhanced, 24.0 nCPM)
- CENPI: (cell type enhanced, 62.3 nCPM)
- FRY: (cell type enhanced, 613.2 nCPM)
- GTSE1: (cell type enhanced, 158.1 nCPM)
- RMI1: (cell type enhanced, 71.3 nCPM)
- SERPINB8 (serpin family B member 8): (cell type enhanced, 107.2 nCPM)
- BRCA1: (cell type enhanced, 129.9 nCPM)
- DEPDC1: (cell type enhanced, 60.8 nCPM)
- MS4A4E: (group enriched, 330.0 nCPM)
- TOPBP1: (cell type enhanced, 170.4 nCPM)
- MYO1G: (cell type enhanced, 98.6 nCPM)
- SULT1B1: (cell type enhanced, 65.6 nCPM)
- IL31RA: (cell type enhanced, 24.8 nCPM)
- PDSS1: (cell type enhanced, 74.0 nCPM)
- H1-5 (H1.5 linker histone, cluster member): (group enriched, 315.7 nCPM)
- FANCD2: (cell type enhanced, 72.8 nCPM)
- IRS2: (cell type enhanced, 732.0 nCPM)
- EPX: (cell type enhanced, 5.0 nCPM)
- LILRA2: (cell type enhanced, 10.6 nCPM)
- APOBR: (cell type enhanced, 44.6 nCPM)
- SYK: (cell type enhanced, 604.3 nCPM)
- ECT2: (cell type enhanced, 126.4 nCPM)
- ADISSP: (cell type enhanced, 151.0 nCPM)
- PHF19: (cell type enhanced, 81.5 nCPM)
- FANCA: (cell type enhanced, 83.4 nCPM)
- DPYD: (cell type enhanced, 1635.3 nCPM)
- BARD1: (cell type enhanced, 166.3 nCPM)
- LAPTM5: (cell type enhanced, 535.5 nCPM)
- H1-3: (cell type enhanced, 380.9 nCPM)
- SNX20: (cell type enhanced, 27.2 nCPM)
- MYO1F: (cell type enhanced, 375.0 nCPM)
- HK3: (cell type enhanced, 22.5 nCPM)
- H2BC9: (cell type enhanced, 52.1 nCPM)
- CYBB: (cell type enhanced, 346.7 nCPM)
- SLC22A15: (cell type enhanced, 203.3 nCPM)
- RUMY3: (cell type enhanced, 3.6 nCPM)
- DOCK2: (cell type enhanced, 644.4 nCPM)
- CD53: (cell type enhanced, 347.5 nCPM)
- SAMHD1: (cell type enhanced, 510.5 nCPM)
- MCTP1: (cell type enhanced, 674.6 nCPM)
- FGD2: (cell type enhanced, 80.5 nCPM)
- MPEG1: (cell type enhanced, 72.8 nCPM)
- E2F8: (cell type enhanced, 66.8 nCPM)
- BRIP1: (cell type enhanced, 174.6 nCPM)
- E2F7: (cell type enhanced, 26.0 nCPM)
- ITGAM: (cell type enhanced, 119.9 nCPM)
- EXO1 (exonuclease 1): (cell type enhanced, 40.7 nCPM)
- ARHGAP45: (cell type enhanced, 90.0 nCPM)
- MCM3: (cell type enhanced, 99.9 nCPM)
- ANLN: (cell type enhanced, 259.4 nCPM)
- PRAM1: (cell type enhanced, 174.9 nCPM)
- FANCB: (cell type enhanced, 59.5 nCPM)
- POU2F2: (cell type enhanced, 118.5 nCPM)
- KLHL15: (cell type enhanced, 130.4 nCPM)
- ATP8B4: (cell type enhanced, 788.5 nCPM)
- FGL2: (cell type enhanced, 139.9 nCPM)
- KCNAB2 (potassium voltage-gated channel subfamily A regulatory beta subunit 2): (cell type enhanced, 151.0 nCPM)
- CCDC88A: (cell type enhanced, 528.8 nCPM)
- STIL: (cell type enhanced, 96.9 nCPM)
- KCNE3: (cell type enhanced, 56.9 nCPM)
- GPCPD1: (cell type enhanced, 493.6 nCPM)
- MS4A3: (group enriched, 18.9 nCPM)
- DEPDC1B: (cell type enhanced, 118.2 nCPM)
- H4C5: (cell type enhanced, 73.7 nCPM)
- POC1A (POC1 centriolar protein A): (cell type enhanced, 37.7 nCPM)
- NOD2: (cell type enhanced, 28.1 nCPM)
- SLCO4C1: (cell type enhanced, 65.0 nCPM)
- CDC45: (cell type enhanced, 27.9 nCPM)
- HCLS1: (cell type enhanced, 208.8 nCPM)
- C11orf21: (cell type enhanced, 24.8 nCPM)
- MCM7: (cell type enhanced, 114.2 nCPM)
- SGO1: (cell type enhanced, 66.8 nCPM)
- CLSPN: (cell type enhanced, 186.8 nCPM)
- ARHGEF39: (cell type enhanced, 21.3 nCPM)
- CTSS: (cell type enhanced, 491.0 nCPM)
- CENPO: (cell type enhanced, 30.9 nCPM)
- CCR1: (cell type enhanced, 36.5 nCPM)
- PLCB2: (cell type enhanced, 41.2 nCPM)
- TPX2: (cell type enhanced, 274.1 nCPM)
- H2AC13: (cell type enhanced, 41.3 nCPM)
- OTULINL: (cell type enhanced, 147.9 nCPM)
- NCAPD2: (cell type enhanced, 159.2 nCPM)
- PSMB10: (cell type enhanced, 5.9 nCPM)
- SKA3: (cell type enhanced, 37.8 nCPM)
- EMILIN2: (cell type enhanced, 262.9 nCPM)
- SUV39H1: (cell type enhanced, 13.4 nCPM)
- KLHDC7B: (cell type enhanced, 3.0 nCPM)
- H4C6: (cell type enhanced, 17.0 nCPM)
- NCAPG: (cell type enhanced, 138.3 nCPM)
- CDCA5: (cell type enhanced, 59.4 nCPM)
- TRPM2: (cell type enhanced, 44.5 nCPM)
- PLBD1: (cell type enhanced, 197.1 nCPM)
- HELLS: (cell type enhanced, 107.4 nCPM)
- RRM2: (cell type enhanced, 409.0 nCPM)
- BUB1: (cell type enhanced, 109.1 nCPM)
- RFWD3: (cell type enhanced, 91.4 nCPM)
- MELK: (cell type enhanced, 117.7 nCPM)
- KCNA3 (potassium voltage-gated channel subfamily A member 3): (cell type enhanced, 47.9 nCPM)
- C16orf54: (cell type enhanced, 19.3 nCPM)
- H2AC20: (cell type enhanced, 209.0 nCPM)
- SPTLC2: (cell type enhanced, 566.0 nCPM)
- SKA1: (cell type enhanced, 4.4 nCPM)
- DDIAS: (cell type enhanced, 26.2 nCPM)
- H2BC10: (cell type enhanced, 17.4 nCPM)
- LAT2: (cell type enhanced, 125.5 nCPM)
- KIF15: (group enriched, 36.3 nCPM)
- H2BC3: (cell type enhanced, 29.7 nCPM)
- ORC6: (cell type enhanced, 39.3 nCPM)
- UBE2C: (cell type enhanced, 158.8 nCPM)
- SELPLG: (cell type enhanced, 79.3 nCPM)
- SNX10: (cell type enhanced, 186.3 nCPM)
- KIF18A: (cell type enhanced, 93.4 nCPM)
- CST7: (cell type enhanced, 108.2 nCPM)
- ST20-MTHFS: (cell type enhanced, 1.2 nCPM)
- INCENP: (cell type enhanced, 79.6 nCPM)
- XRCC4: (cell type enhanced, 204.4 nCPM)
- ANP32E (acidic nuclear phosphoprotein 32 family member E): (cell type enhanced, 396.8 nCPM)
- SPN: (cell type enhanced, 2.1 nCPM)
- MCM6: (cell type enhanced, 94.8 nCPM)
- FCN1: (cell type enhanced, 322.6 nCPM)
- DOCK8: (cell type enhanced, 606.3 nCPM)
- H3C12: (cell type enhanced, 54.4 nCPM)
- SH3KBP1: (cell type enhanced, 490.2 nCPM)
- CSGALNACT1: (cell type enhanced, 560.5 nCPM)
- GEN1: (cell type enhanced, 84.8 nCPM)
- RRM1: (cell type enhanced, 148.4 nCPM)
- GINS4: (cell type enhanced, 26.2 nCPM)
- GFI1 (growth factor independent 1 transcriptional repressor): (cell type enhanced, 19.5 nCPM)
- TK1: (cell type enhanced, 90.3 nCPM)
- CDCA8: (cell type enhanced, 84.0 nCPM)
- IL17RA: (cell type enhanced, 390.3 nCPM)
- H4C13: (group enriched, 7.0 nCPM)
- ESCO2: (cell type enhanced, 49.1 nCPM)
- PLAC8: (cell type enhanced, 404.8 nCPM)
- VIM (vimentin): (cell type enhanced, 2758.0 nCPM)
- CD163: (cell type enhanced, 188.9 nCPM)
- TEDC1 (tubulin epsilon and delta complex 1): (cell type enhanced, 22.5 nCPM)
- SRGN: (cell type enhanced, 5947.1 nCPM)
- FANCI: (cell type enhanced, 136.5 nCPM)
- KCNE5 (potassium voltage-gated channel subfamily E regulatory subunit 5): (cell type enhanced, 23.7 nCPM)
- CD300LF: (cell type enhanced, 42.7 nCPM)
- CKAP2L: (cell type enhanced, 66.2 nCPM)
- MIS18BP1: (cell type enhanced, 489.8 nCPM)
- SAPCD2: (cell type enhanced, 41.3 nCPM)
- SHCBP1: (cell type enhanced, 127.1 nCPM)
- CCNB1: (cell type enhanced, 105.5 nCPM)
- CPAP: (cell type enhanced, 66.0 nCPM)
- TYMS (thymidylate synthetase): (cell type enhanced, 198.2 nCPM)
- RCSD1: (cell type enhanced, 244.7 nCPM)
- TTK: (cell type enhanced, 79.1 nCPM)
- HMGB2: (cell type enhanced, 1546.1 nCPM)
- RBL1: (cell type enhanced, 169.3 nCPM)
- STX11: (cell type enhanced, 357.1 nCPM)
- PCNA: (cell type enhanced, 236.8 nCPM)
- HASPIN: (cell type enhanced, 7.1 nCPM)
- MCM5: (cell type enhanced, 89.8 nCPM)
- KIF11: (cell type enhanced, 256.8 nCPM)
- CGAS: (cell type enhanced, 109.8 nCPM)
